# MP_DISHEVELED_COAT

Organism: Mus musculus
Source: MSigDB 2026.2.Mm, Mammalian Phenotype Ontology

coat that looks generally unkempt

Members (48):
Aars1, Aga, Aprt, Atp7b, Atp8a2, Barx2, Cacna1a, Cftr, Chd2, Ctsa, Ctsc, Drd1, Dsc1, Dsp, Egfr, Elovl3, Fam83h, Fgf7, Gulo, Idua, Ift88, Jam3, Krt33a, Lactb2, Lmna,
Lpin1, Lrig1, Mapt, Mecp2, Mpzl3, Mrpl3, Naglu, Nfkb2, Nsdhl, Nsun2, Pkp3, Prss8, Pzp, Relb, Reln, Sgsh, Snap25, Sox18, Tbk1, Tgfa, Tgfb1, Tpp2, Zbtb20

Exact source: MP:0001511
